Organism: Homo sapiens
Source: Comparative Toxicogenomics Database

Marker or mechanism genes (4):
- SGSH (N-sulfoglucosamine sulfohydrolase): OMIM 252900
- HGSNAT (heparan-alpha-glucosaminide N-acetyltransferase): OMIM 252930
- NAGLU (N-acetyl-alpha-glucosaminidase): OMIM 252920
- GNS (glucosamine (N-acetyl)-6-sulfatase): PMID 3391615

Disease: Mucopolysaccharidosis III
Identifier: MESH:D009084
